Organism: Rattus norvegicus
Source: miEAA, GO Annotations indirect mature

microRNAs (4):
- rno-miR-29a-3p
- rno-miR-29b-3p
- rno-miR-29c-3p
- rno-miR-34a-3p

microRNA set: positive regulation by host of viral process (GO:0044794)
